Organism: Homo sapiens
Source: Harmonizome dataset HuGE Navigator Gene-Phenotype Associations
Set type: phenotype
Association: gene-phenotype associations by automated GWAS curation
Measurement: genetic association by text-mining

Genes (23):
ACE, ACTC1, AGT, AGTR1, CALM3, CMA1, CRYAB, CSRP3, CYP11B2, DES, GLA, MYBPC3, MYH7, MYL2, MYL3, MYOZ2, PRKAG2, SGCD, TNNC1, TNNI3, TNNT2, TPM1, TTN

Gene list: Cardiomyopathy, Hypertrophic, Familial
